Organism: Homo sapiens
Source: Enrichr library Rummagene kinases
Set type: gene sets mined from supplementary tables of open-access papers
Resource: https://rummagene.com/

Genes (45):
BYSL, C1QBP, C1R, C1S, C4A, C4B, C4B_2, CA9, CABLES2, CAD, CADM1, CALCOCO1, CALD1, CALML5, CAMLG, CANX, CAP1, CAP2, CAPN2, CAPZA1, CARD10, CARD19, CASC3, CASP3, CASP8,
CASP8AP2, CAV1, CBFA2T2, CBFA2T3, CBS, CBX7, CCL18, CCL2, CCL3, CCL3L1, CCL3L3, COQ8A, DCPH1, DEPP1, HID1, KNSTRN, LRMDA, MRGBP, MYG1, RAB5IF

Gene set: PMC3287565-1752-0509-5-S3-S10-S1.pdf-3-BUB1B BUB1B
Study: PMC3287565
